# intraflagellar transport accelerated

Organism: Caenorhabditis elegans
Source: WormBase phenotype annotations

The rate, frequency or extent of bidirectional movement of large protein complexes (mediated by motor proteins) along microtubules within a cilium or flagellum is increased compared to control.

Genes whose perturbation gives this phenotype (5):
- dlk-1 (Mitogen-activated protein kinase kinase kinase dlk-1): (allele) WBPaper00048972
- F20C5.11 (uncharacterized protein): (allele) WB:WBVar00249372
- kap-1 (Kinesin-associated protein): (allele) WBPaper00024501
- klp-11 (Kinesin-like protein): (allele) WB:WBVar00249372
- uev-3 (UBC core domain-containing protein;Ubiquitin-conjugating enzyme E2 ): (allele) WBPaper00048972

Identifier: WBPhenotype:0001231
Parent terms: is a intraflagellar transport variant
